GO term: type IV pilus
Species: Pseudomonas aeruginosa PAO1
Database: Gene Ontology annotations
Description: A short filamentous structure on the surface of a bacterial cell distinguished from other pili by post-translational N-methylation of the pilin monomers.
Identifier: GO:0044096
Synonyms: TFP; type 4 pilus; type IV fimbriae
Parent terms: is a pilus
Aspect: cellular component
Evidence codes: IBA biological aspect of ancestor; IDA direct assay; IMP mutant phenotype; TAS traceable author statement

Genes annotated directly (11):
- fimU (type 4 fimbrial biogenesis protein FimU): is active in, IBA | located in, IDA PMID:20338182
- fimV (motility protein FimV): located in, IMP PMID:21097635
- pilA (type 4 fimbrial protein PilA): is active in, IBA | located in, IDA PMID:2985436
- pilM (type 4 fimbrial biogenesis protein PilM): is active in, IBA | located in, IMP PMID:7565110
- pilN (type 4 fimbrial biogenesis protein PilN): located in, IMP PMID:7565110
- pilO (type 4 fimbrial biogenesis protein PilO): located in, IMP PMID:7565110
- pilP (type 4 fimbrial biogenesis protein PilP): located in, IMP PMID:7565110
- pilT (twitching motility protein PilT): located in, TAS PMID:20595000
- pilV (type 4 fimbrial biogenesis protein PilV): located in, IDA PMID:20338182
- pilW (type 4 fimbrial biogenesis protein PilW): located in, IDA PMID:20338182
- pilX (type 4 fimbrial biogenesis protein PilX): located in, IDA PMID:20338182
